Organism: Mus musculus
Source: miEAA, miRTarBase mature

microRNAs (14):
mmu-miR-1b-5p, mmu-miR-297b-3p, mmu-miR-466a-3p, mmu-miR-466b-3p, mmu-miR-466c-3p, mmu-miR-466d-3p, mmu-miR-466e-3p, mmu-miR-466m-3p, mmu-miR-466n-3p, mmu-miR-466o-3p, mmu-miR-466p-3p, mmu-miR-467g, mmu-miR-669f-3p, mmu-miR-669m-3p

microRNA set: 1110059G10Rik
